Gene set: regulation of neurotransmitter secretion (GO:0046928)
Species: Drosophila melanogaster
Database: FlyEnrichr library GO Biological Process GeneRIF
Set type: genes linked to the term through PubMed papers that mention both

Genes (10):
- CenG1A (Centaurin gamma 1A)
- EndoA (Endophilin A)
- Frq1 (Frequenin 1)
- Frq2 (Frequenin 2)
- fz2 (frizzled 2)
- Letm1 (Leucine zipper and EF-hand containing transmembrane protein 1)
- park (parkin)
- TfAP-2 (Transcription factor AP-2)
- twz (tiwaz)
- wg (wingless)
